Organism: Oryza sativa
Source: Plant Cell Marker DataBase
Tissue: root

Markers, experimental evidence (9):
- LOC107276772 (transcription repressor OFP13): PMID 32943451, 33824350
- LOC4340302 (putative UPF0481 protein At3g02645): PMID 32943451, 33824350
- Os01g0706850: PMID 32943451, 33824350
- LOC4330044 (UDP-xylose transporter 1): PMID 32943451, 33824350
- LOC4344514 (NAC domain-containing protein 43): PMID 32943451, 33824350
- LOC4351267 (xylan O-acetyltransferase 13-like): PMID 32943451, 33824350
- LOC4344021 (myb-related protein Hv33): PMID 32943451, 33824350
- Os02g0792600: PMID 32943451, 33824350
- LOC4338296 (uncharacterized LOC4338296): PMID 32943451, 33824350

Markers, scrna-seq evidence (23):
LOC4330073, LOC4347962, LOC4337366, LOC4352759, LOC4330589, LOC4329871, LOC4326986, LOC4341785, LOC4342859, LOC4343536, LOC4334574, LOC4352618, LOC4325083, LOC4345471, Os09g0427125, LOC4327831, LOC4325565, LOC9266483, LOC4334927, LOC4328200, LOC4344362, LOC4343183, LOC4341972

Cell type: sclerenchyma, root
Plant Ontology: PO:0005427
